B cell, Lymphoid tissue
Homo sapiens, CellMarker 2.0

Cell Ontology: CL:0000236
Papers: Developmental stages of tertiary lymphoid tissue reflect local injury and inflammation in mouse and human kidneys. Kidney international 2020 (PMID 32473779) | Frequent expression of the B-cell-specific activator protein in Reed-Sternberg cells of classical Hodgkin's disease provides further evidence for its B-cell origin. Blood 1999 (PMID 10556196) | T and B cell repertoire in gastric lymph follicles in children with Helicobacter pylori infection. Pediatric pathology & molecular medicine 2002 (PMID 11842977) | Single-Cell Lymphocyte Heterogeneity in Advanced Cutaneous T-cell Lymphoma Skin Tumors. Clinical cancer research : an official journal of the American Association for 2019 (PMID 31010835)
Tissue: Lymphoid tissue
Condition: normal

Marker genes (8):
- BLA36: experiment (PMID 11842977)
- CD74 (CD74 molecule): experiment (PMID 11842977)
- PAX5 (paired box 5): reported as BSAP; experiment (PMID 10556196)
- CD40 (CD40 molecule): experiment (PMID 11842977)
- B-cell-specific activator protein (BSAP): experiment (PMID 10556196)
- CD80 (CD80 molecule): experiment (PMID 11842977)
- CD86 (CD86 molecule): experiment (PMID 11842977)
- MS4A1 (membrane spanning 4-domains A1): reported as CD20; experiment (PMID 11842977, 31010835, 32473779)
